# utilization of sulfur source: absent (glutathione)

Organism: Nakaseomyces glabratus CBS 138
Source: Candida Genome Database phenotype annotations

Genes whose perturbation gives this phenotype (1):
- DUG3 (glutamine amidotransferase subunit DUG3): null, haploid, classical genetics, strain is expressing S. cerevisiae Opt1p to transport glutathione into cells, since C. glabrata lack PMID:20966090

Parent terms: is a utilization of sulfur source: absent
